Term: salivary gland
Species: Rattus norvegicus
Database: TISSUES (Jensen lab), knowledge channel; confidence from 1 to 5
Description: The glands of the oral cavity whose combined secretion constitutes the saliva.
Identifier: BTO:0001203
Parent terms: is a exocrine gland; part of mouth
Child terms with annotated genes: parotid gland (5); sublingual gland (1); submandibular gland (5)
Aspect: BrendaTissueOBO

Genes annotated directly (1):
- Sel1l (SEL1L adaptor subunit of SYVN1 ubiquitin ligase): confidence 4, UniProtKB-RC

Further genes annotated to more specific terms (11):
Aqp5, Cfl1, Cyss, Dstn, Eef1a1, Galnt10, Klk1, Klk1c10, Prp25l1, Rab26, Smr3b
